Relations of Homo sapiens MEGF10 in MSigDB transcription factor motif sets, through Pathway Commons

MEGF10 has its expression controlled by LEF1; MYOD1; NHLH1; REPIN1.